GO term: body morphogenesis
Species: Caenorhabditis elegans
Database: Gene Ontology annotations
Description: The process in which the anatomical structures of the soma are generated and organized.
Identifier: GO:0010171
Parent terms: is a anatomical structure morphogenesis
Child terms with annotated genes: embryonic body morphogenesis (37); post-embryonic body morphogenesis (16); head morphogenesis (1)
Aspect: biological process
Evidence codes: IGI genetic interaction; IMP mutant phenotype

Genes annotated directly (21):
- sand-1 (Vacuolar fusion protein MON1 homolog): involved in, IMP PMID:17203072
- dpy-1 (VWFA domain-containing protein): involved in, IMP PMID:4366476
- rab-7 (Ras-related protein Rab-7a): involved in, IMP PMID:10588660
- egl-27 (Egg-laying defective protein 27;GATA-type domain-containing protein): involved in, IMP PMID:9927605
- ina-1 (Integrin alpha ina-1): involved in, IMP PMID:9247263
- unc-119 (Protein unc-119): involved in, IMP PMID:8582641
- apl-1 (Amyloid-beta-like protein): involved in, IMP PMID:17267616
- lon-3 (Cuticle collagen lon-3): involved in, IGI with rol-6 PMID:12019225; IGI with sqt-1 PMID:12019225
- unc-44 (AO66 ankyrin;Ankyrin-2;Trans-sialidase;UNC-44;ZU5 domain-containing protein): involved in, IMP PMID:12073031
- sma-1 (Spectrin beta chain): involved in, IMP PMID:12717735
- pdi-3 (Protein disulfide-isomerase): involved in, IGI with dpy-18 PMID:12424233; IGI with sqt-3 PMID:12424233
- ced-10 (Ras-related protein ced-10): involved in, IGI with mig-15 PMID:16204220
- hil-1 (Histone H1.X): involved in, IMP PMID:12082149
- aps-2 (AP complex subunit sigma): involved in, IMP PMID:10588660
- mig-15 (Serine/threonine-protein kinase mig-15): involved in, IGI with ced-10 PMID:16204220
- rpm-1 (E3 ubiquitin-protein ligase rpm-1): involved in, IMP PMID:10839354
- hlh-2 (Helix-loop-helix protein hlh-2): involved in, IMP PMID:14627726
- lim-7 (LIM/homeobox protein lim-7): involved in, IMP PMID:19116151
- dpy-23 (AP-2 complex subunit mu): involved in, IMP PMID:10588660
- exc-9 (Cysteine-rich protein 1): involved in, IMP PMID:18384766
- hlh-14 (Helix-loop-helix protein 14): involved in, IMP PMID:14627726

Further genes annotated to more specific terms (49):
- jac-1 (Fibronectin type-III domain-containing protein;Juxtamembrane domain-associated catenin)
- mab-20 (Semaphorin-2A)
- mog-5 (putative pre-mRNA-splicing factor ATP-dependent RNA helicase mog-5)
- unc-98 (Zinc finger protein unc-98)
- frk-1 (Fer-related kinase 1)
- duox-2 (NAD(P)H oxidase (H2O2-forming))
- let-502 (Rho-associated protein kinase let-502)
- tbx-8 (T-box transcription factor tbx-8)
- dpy-5 (Cuticle collagen dpy-5)
- nob-1 (Homeobox protein nob-1)
- dpy-18 (Prolyl 4-hydroxylase subunit alpha-1)
- ccb-1 (Guanylate kinase/L-type calcium channel beta subunit domain-containing protein)
- mlc-4 (Myosin regulatory light chain)
- vab-23 (C4H2-type domain-containing protein)
- skr-10 (Skp1-related protein)
- dpy-11 (Thioredoxin-related transmembrane protein 1)
- fhod-1 (FH1/FH2 domain-containing protein 3;FH1/FH2 domain-containing protein 3-like;Formin HOmology Domain)
- uaf-1 (Splicing factor U2AF 65 kDa subunit)
- mog-4 (putative pre-mRNA-splicing factor ATP-dependent RNA helicase mog-4)
- vha-17 (V-type proton ATPase subunit e)
- pxn-2 (Peroxidasin homolog pxn-2)
- ceh-16 (Homeobox protein engrailed-like ceh-16)
- eff-1 (Protein kinase domain-containing protein)
- cct-4 (T-complex protein 1 subunit delta)
- mrck-1 (Serine/threonine-protein kinase mrck-1;non-specific serine/threonine protein kinase)
- mel-11 (cGMP-dependent protein kinase interacting domain-containing protein)
- gex-3 (Membrane-associated protein gex-3)
- pak-1 (Serine/threonine-protein kinase pak-1)
- ptp-3 (Tyrosine-protein phosphatase Lar-like;protein-tyrosine-phosphatase)
- sym-2 (RNA-binding protein sym-2;RRM domain-containing protein)
- gex-2 (Cytoplasmic FMR1-interacting protein homolog)
- tni-3 (Troponin I 3)
- hmp-2 (Armadillo/beta-catenin-like repeat protein;Beta-catenin-like protein hmp-2)
- spc-1 (Spectrin alpha chain)
- dpy-10 (Cuticle collagen dpy-10)
- vab-1 (Ephrin receptor 1)
- hmp-1 (Alpha-catenin-like protein hmp-1;Vinculin)
- unc-70 (Spectrin beta chain)
- dpy-2 (Cuticle collagen dpy-2)
- cpz-1 (Cathepsin Z-1)
- ten-1 (EGF-like domain-containing protein;Teneurin-1;Tox-GHH domain-containing protein)
- ddx-23 (putative ATP-dependent RNA helicase DDX23)
- wrm-1 (Armadillo repeat-containing protein wrm-1)
- wip-1 (WH2 domain-containing protein)
- mboa-6 (Lysophospholipid acyltransferase 5)
- mlt-7 (Peroxidase mlt-7 light chain)
- tbx-9 (T-box transcription factor tbx-9)
- bli-3 (Dual oxidase 1)
- dpy-7 (Cuticle collagen dpy-7)
